ubiquinol-8 biosynthesis (eukaryotic)
Mus musculus, MouseCyc, ConsensusPathDB

Genes (1):
Ubiad1
